Term: temporal lobe
Species: Homo sapiens
Database: TISSUES (Jensen lab), knowledge channel; confidence from 1 to 5
Description: One of the two parietal lobes of the brain located behind the frontal lobe at the top of the brain. Parietal Lobe, Right - Damage to this area can cause visuo-spatial deficits (for example, the patient may have difficulty finding their way around new, or even familiar, places). Parietal Lobe, Left - Damage to this area may disrupt a patient's ability to understand spoken and/or written language. The parietal lobes contain the primary sensory cortex which controls sensation (touch, pressure). Behind the primary sensory cortex is a large association area that controls fine sensation (judgment of texture, weight, size, shape).
Identifier: BTO:0001355
Parent terms: part of cerebral lobe
Child terms with annotated genes: hippocampus (521); amygdala (616)
Aspect: BrendaTissueOBO

Genes annotated directly: confidence 4, UniProtKB-RC (1092):
ECPAS, SULT4A1, ATXN10, SYNDIG1, WFS1, MYO16, HADHA, FLYWCH1, PLCD3, HSPBP1, PIP4K2A, RPF1, FYTTD1, CRHR2, ZNF346, BAIAP3, PKN1, ID2, NUP93, NEK6, NEMP1, YAF2, RMDN3, R3HDM1, GARNL3,
PRKCZ, ZNF600, NDUFS1, MTHFD1, MCF2L, SLITRK1, RNF111, ZNF23, STOX1, ASPH, STIM2, PTK2B, CYP46A1, FABP3, ZCCHC9, SLCO1C1, CMSS1, LRRC7, DAOA, SEC22C, EIF2AK1, TACO1, TAMM41, RGL2, HERC3,
CLCN6, ADCY2, LRRC49, CES4A, TMEM223, TMX1, PITPNM3, THRA, HOGA1, LARP6, VPS45, TMTC1, SEMA4F, STXBP6, NRIP2, PPP3CA, TNFAIP1, SYT3, SDCCAG8, NUP153, TMEM128, ACAT2, RHPN2, KCNJ4, GTPBP10,
LRRC70, STK25, ADH4, PNMA5, BLMH, HERC6, ATG2A, CALD1, PNPLA8, BLTP1, UBAP1, SIAH3, FBXL4, GALR2, CCSER2, CLTA, UCK1, ID3, IL13RA1, VEZT, ABTB3, UBE2J2, MYH11, CINP, VWA8,
FN1, TVP23A, NISCH, LMCD1, DMAC2L, WTAP, WWTR1, LARS1, STUM, AGTPBP1, PYCR3, CRHR1, CHML, TIGD6, AAGAB, SEC23A, PPIH, ELMOD1, SOD2, GIN1, SMOX, SETDB2, COMMD1, FRS2, LDLRAD2,
H2BC11, HSPA13, CLSTN1, EPB41L1, AMIGO1, MTRF1, MSTO1, PREX1, NMRK1, SULT1A1, KL, GPR17, CPED1, GTF3C3, ZC3H12B, RPH3A, QTRT1, STYK1, RRM2B, SG223_HUMAN, ACLY, N4BP3, FIP1L1, SLC4A8, HTR3A,
RBM26, MRPL50, KCNIP4, UBE2E1, D2HGDH, TBC1D1, MTREX, THY1, MIB1, CAPZA2, ZNF708, ANAPC4, RXRA, ENTREP2, IFNGR1, SEL1L3, H3BMM0_HUMAN, HBS1L, OSBPL8, LRPPRC, SARAF, E7EPS1_HUMAN, EMX2, EIF5A, PACSIN1,
HSDL2, SLC25A29, RGS3, LYPD6, PHF14, CKMT1B, FUT8, CALB1, RICTOR, ATP13A4, ANXA6, SRPRA, TMEFF1, DNAJA1, ASB8, NPTX1, TMEM255A, MSL3, ERMP1, ALDH7A1, CRHBP, TPRG1L, PPFIA2, KCTD13, SLC30A8,
CARNS1, MTNR1A, C1QTNF9, MEF2A, ERCC6L2, CADM4, GNG7, CCKBR, SHOC2, SLC35F3, CAMKK2, RRN3, LRTM2, SIAE, ELOA, SLC22A15, ING5, GPT2, LHX6, ARHGEF28, CNR1, EVA1C, BACC1, CACNB1, USP54,
NPY2R, RNF207, PTPN7, TNS3, PI4K2A, BTBD10, BRK1, EXD1, RASSF8, OTUD6B, CGN, ZNF322, SLC7A8, ABCG2, ANK3, OLA1, PWWP3B, CPEB4, CCNL2, SMN1, SKAP2, SGK1, ATP6V1A, SH3BP5L, NOG,
TDRD7, MOGS, SLITRK3, CD164, MAML2, PHLPP2, MRFAP1L1, MYBBP1A, SLC13A3, SGSM3, SLC16A12, FAAP20, LMO3, TIMM9, CNOT12, PCDH19, ARHGAP44, LOXL1, ATRNL1, RSPO3, HAAO, RNASEK, ZNF211, SEPTIN4, ARID4B,
ZNF839, GPR183, GPR85, KIF1C, DPP6, PELI3, PRMT9, TMIE, RAB40B, CPE, DST, NCEH1, SMC6, PDE8A, LRP2BP, ATXN2L, CX3CR1, NPAT, MEIS3, BUD13, TRPM3, TMEM273, E5RGE8_HUMAN, PDPR, RANBP2,
SLC35F1, MRTFB, TMEM47, NKPD1, CDK5R2, MB21D2, EHD3, SEPTIN3, PAK6, CRELD1, XPO1, CCN3, CPNE8, SNN, RYR2, SLC7A10, PCDH9, PRAF2, AP3B2, CHRNA7, KLK11, GTF2H1, ANKRD34A, HS6ST1, NT5DC1,
DDX17, HAX1, HTR4, BEST1, SYT11, PIRT, SYNPR, EFS, MFSD8, ARNT2, ZNF569, PEX5L, NOVA1, ZNF620, RTP5, TEPSIN, MOSPD2, CCDC3, LZTS2, LPCAT1, NRCAM, KITLG, NTRK2, TMEM132D, FRMPD2,
PCP4, AIF1L, TSSK1B, KDM2B, MMGT1, PHACTR3, HCFC2, ADGRV1, ARB2A, OPCML, BCLAF3, ARL8B, TRMT10B, LRRN3, LHFPL6, ACP1, WDR36, STMN4, FAM234B, MAP7D1, PTGES3L-AARSD1, GPR61, CISD3, EXT2, ARHGAP36,
TLE5, TESPA1, DOP1A, ATP6V1B2, TMEM158, ADIPOR2, C14orf132, EYA3, LPAR1, HLF, RIPOR1, PTPDC1, RGS18, HM13, MTMR9, ELOVL7, SLC26A4, GAL3ST4, PRKCD, P4HTM, CHMP3, PCDH17, KIAA0319L, ANKS1B, TENM2,
NUAK1, MTCH2, ARG2, PAQR6, NDOR1, TMEM132C, ELK1, GRIA1, ADORA1, USP43, KCNH6, DDI2, DPYSL5, BTN3A1, FMNL2, DRD5, CLK1, NELL2, KCNJ13, SDHC, TMED10, ARMC6, P2RY13, FXYD6, TOR1A,
SLC9D1, SYVN1, NPNT, ELP1, CMKLR2, GK5, RHOT1, TPD52, ZMYND11, CYP26B1, VAMP7, KLHDC1, MYO18A, GABBR2, SNRPF, CFAP91, RNPS1, PARP9, AFTPH, GNE, MAMLD1, NEK4, LSR, ALDH4A1, TPM1,
PHF2, MAPK10, ZNF25, SLC60A1, MTMR7, SEPTIN2, CMTM8, AHCYL2, CACNA1C, KDSR, SLC6A8, ACES_HUMAN, DAPK1, C2CD4C, PDE4B, ASIC2, ADRA1A, ZNF611, BMPER, CALCR, NSD2, PLAAT3, MBP, ABR, MTURN,
GABRA2, UPRT, GSKIP, STKLD1, ATP13A2, PAPLN, NEUROD6, TIMM44, CNN3, SCN3B, ELP3, SYBU, BMP8B, MECR, MON2, RAP1B, NDRG4, FAM20B, IFRD1, PORCN, ME3, KIF5A, GAPT, TLR4, TSC2,
INTS3, DCLK1, JAZF1, SNAP25, KIF19, CCNO, ZFP90, CDH1, RFC5, NFKB1, BEGAIN, RNF170, CAPN15, PLS3, TFE3, UNC5B, ATG14, PAFAH1B1, ZDHHC9, FAM234A, CCDC88A, BCAS1, FAXDC2, ITIH5, LINGO1,
MAPK9, ADRA1D, MAP9, DNAH6, CAMKK1, TTYH2, PLEKHH1, SLC6A7, PPM1K, ERBB3, OLFM3, SHISA5, MPDZ, ETV4, RDX, ARHGAP21, ZNF180, JMJD1C, NR1D2, KCNJ6, SLC25A23, GSTM5, CBR1, NOL9, LRRC4C,
PRRG1, ZNF664, TMEM130, SPHKAP, TNRC6B, NDUFS3, PDIA6, ZBTB33, SLC1A4, CTXN2, CNTN1, MAP3K5, GSN, HYDIN, LHFPL5, RUFY2, CCT2, CHRNA4, FOXJ3, STRIP1, SH2D5, EXTL2, TAFA2, TGFB1I1, LCP1,
IFI16, RNF13, ZNF41, SLC6A17, SLC2A3, C2CD5, BRSK2, SLC4A10, PHIP, TPK1, ITGA3, NWD1, GPBP1, PLEKHB1, PCYT1B, PARS2, TLK1, PACS2, SMARCE1, SPIDR, CASQ2, GARS1, SPAG16, CACNA1E, RAB27B,
CNNM3, ZNF138, USP16, PTGS1, OR7A5, ALDH6A1, AP3S2, MPP1, NIPA1, RPE65, GRIN1, ATXN7L3, SUMO1, RAB26, ABLIM2, SHANK1, SATB1, EEF1A2, SETX, SLC16A3, AGBL4, NARS1, CLIC6, PHYHD1, RAB14,
NXPE3, ELAC2, BRF2, IL34, ZNF721, MAP1LC3A, ABCB8, ZNF618, KLK8, IMPA1, CDC50A, EIF3F, CHN1, KLF10, CDK18, ARHGEF7, MAP1S, ZNF329, CRTC1, ADCYAP1R1, SH3TC2, GPR155, OPALIN, GCLC, UBE2W,
TRAF5, SMIM8, FLI1, DPP10, FBXL5, CD99L2, TMEM214, ZNF540, FLRT1, KALRN, MYBPC1, SETD3, FRMD4A, ZSCAN18, RHOBTB3, ACTR3B, MAD1L1, NEIL2, GRIK4, LPIN1, ARAP3, KIF1A, TYW1, ENTPD6, FAM169A,
AARSD1, FOLH1, GRAMD2A, MKKS, PCDH10, H2BC18, OLIG2, SLC4A3, ZDHHC8, SLC39A14, GABRG1, KCNN2, ZBTB18, PPME1, NCOA7, AKAP6, SMN2, CDC42, TAFA1, DTNA, DPF1, ADORA2A, NPY5R, CORO2B, ELAVL3,
TANGO2, KCNE4, LHFPL1, STT3A, GNA13, CTNNB1, CREBZF, NFIB, ULK3, RAN, AMZ2, HS6ST2, TSPYL2, FLII, KIF16B, SERPINE2, MAT2B, RBBP6, GLRB, TAX1BP1, RHOB, KCNQ2, CELF6, ZNF2, PDE4DIP,
TBC1D2, CD55, AIFM2, CBFA2T2, MRAP2, ACSF2, L3MBTL2, SRD5A1, ENTREP3, PHF24, KCNT1, PEG3, ENC1, PCNX4, PHKA2, DNAJA2, LDLR, ATOSB, ANKRD28, ING2, JADE1, BCORL1, CAPN5, PCDH20, HDAC10,
DDX23, PARG, XPC, MYCT1, KCNAB2, ALDH18A1, PEX1, DRC1, DDX3X, EML4, WSB2, DBNDD1, FAIM2, ARHGAP33, PIAS1, KCNAB1, HPCAL4, FAM171B, MPP2, UBP1, LGI3, RPL28, TIPE3, ELP5, ATP6V0A1,
DGKH, KIF22, SYT1, HMGN3, MXI1, ZNF649, NLK, NT5M, CDIP1, PSD2, CSTPP1, GNA12, SUSD1, CTNNA2, CDKL2, ARHGEF9, ABCG4, RBM24, IWS1, VPS37C, COX7A2, HOMER1, CADM2, PPM1F, SLF1,
ARL13B, GON4L, AFDN, ARPP19, PLXNA4, NAPB, GALNT2, SASS6, SLC4A2, TMTC3, COPS3, PKD1L2, PLEKHA5, FRAS1, PPIL2, RPS6KC1, ACOT7, ACVR2A, MYRIP, PMS2, ZMIZ2, MYLK, ICE1, USP34, PI4KA,
ARPP21, CYP7B1, DENND5A, ARFGAP2, WEE1, KCNH2, ENKUR, AKAP7, SNTG1, PLD6, NDUFAF4, MAPRE2, TMEM41B, GRIK5, IFT22, CAMTA2, ADD1, RAPGEF4, DNER, RANBP10, PIGT, ITPKB, PDE6B, BBS10, RASGRF2,
SUCLG2, CES5A, PALM2AKAP2, PDE8B, HTR2C, CA10, NEGR1, IFIT5, SLC35E3, UBQLN2, CYCS, NDNF, SEMA5B, PLPPR3, ACAP3, MPP7, HEATR5B, SLC3A1, C1QTNF9B, TTC8, GOLT1B, PTPRR, CDK5RAP2, MRAS, DNM1L,
PRKCB, OTUD5, ATP8A2, KIF13B, CAP2, PRDM10, DCLK2, F8, PSD4, ZNF662, CLDND1, WWC3, CHMP5, HS6ST3, SH3D19, CACNB4, ATOH8, PRKAR1B, DENND1A, ABHD13, IPO9, BRF1, LGALS8, PPIL4, DMTN,
EGLN1, DRC8, ATP10B, PPP2R5C, PPP2R5A, KLF3, GSTK1, NUDT3, TCF4, KLHL9, CSAD, USP12, GSDME, HDX, DEPDC4, CEP44, PDYN, GALNT17, AKAP13, SLCO2B1, CNNM1, APP, RAB18, PTPN5, SVOP,
CTNNA1, Q2LD45_HUMAN, HMGN4, SESN2, TCAIM, LONRF2, BTBD7, HECTD2, KLK7, CREG2, KIF6, PIP5K1A, SEC31A, PCSK2, CARM1, RNF208, RRAGD, RGS4, BTD, NAP1L6P, SPOCK1, DDX41, KLC4, DHX29, SERPINA3,
MITD1, MAP7, DKFZP761J1410, CD47, UBA6, PHACTR1, TNK2, ENTPD5, EPHA4, RPN1, ALDH1L1, RIC3, MFAP3L, EZH1, SLC17A7, TBCEL, FAM107B, SYP, ZNF133, FGF12, CHIC1, KCNC2, PHYHIPL, ZFP62, INPPL1,
RGPD8, PGPEP1, ARHGEF3, PUM1, RBM25, MLANA, PDP1, HPCA, LRRC4B, MLC1, RAB6B, RAB24, NQO1, FBXW11, YWHAZ, DNAJC5, SORD, BCKDHB, PDE2A, ZDBF2, SAMD9L, GPI, SCRN1, CHID1, SPIN1,
INTU, ZNF354B, SIRT5, SPOCK2, SLC30A3, E9PPC7_HUMAN, PSMD9, SLCO4A1, NFASC, CADPS, ZNF506, PPP4R3B, TMEM108, C1QTNF8, COPB1, CKMT1A, PRKCG, DGCR6L, NOS3, PLCD1, CNIH4, TRAFD1, DDB1, LEF1, KLHL21,
FRA10AC1, VPS8, PTER, BLTP2, NIM1K, HACE1, ALPL, LMBR1, CYFIP2, GEM, AGPAT5, PHC3, ADAR, NUDT12, MBD6, NRG1, RNF20, NDRG2, EXD2, ASPHD2, SCAMP5, DNAJC24, ZMYND8, RPRD1B, ITM2C,
CUL9, YIPF1, SGIP1, PLXNB3, ITGA6, TPGS2, CHD6, COX4I1, ZC3H6, ANO3, FRMPD4, ZFP82, MRO, RAD52, FGD6, TMEM220, NT5C2, ADGRA2, CCAR2, TP53BP2, FYRD1, ZNF212, SCNN1D, ORC4, GMFB,
TMEM144, CHRFAM7A, ZNF48, GRIA3, PRICKLE4, EMC1, ENY2, HSP90AB1, RAP2A, SLC37A3, NELL1, GEN1, ZNF710, DNAAF5, B3GALT2, PRMT6, BRINP3
